Organism: Homo sapiens
Source: Harmonizome dataset CCLE Cell Line Gene CNV Profiles
Set type: cell line
Association: gene-cell line associations by copy number variation of gene across cell lines
Measurement: copy number variation by microarray

High copy number (606):
TLE6, SGTA, ZNF554, SLC39A3, DIRAS1, THOP1, ZNF555, ZNF556, GNA15, ZNF77, S1PR4, ZNF57, GNA11, TLE5, TLE2, NCLN, PPP2R2B-IT1, ARHGAP19-SLIT1, SLIT1, LSM7, LINGO3, KIR2DS4, GADD45B, TIMM13, LMNB2,
TMPRSS9, SPPL2B, POU4F3, FRMPD4, NR0B1, LOC154872, GPR37, GPR151, MAGEB1, MAGEB2, MAGEB3, MAGEB4, SP140L, VENTXP1, LARS1, KIR3DL2, SCARNA23, TCERG1, RBM27, KIR3DL1, GK, TASL, PPP2R2B, GOLGA2, SWI5,
MIR199B, MIR3154, DNM1, DCAF8L1, PPP4R3C, MAGEB18, MAGEB6, DDX53, CBLL2, YY2, SUPT20HL1, PDK3, ARX, PCYT1B, POLA1, MIR222, MIR221, TAB3, FTHL17, MAGEB10, DCAF8L2, GNG7, PTCHD1, SMPX, MBTPS2,
PHEX-AS1, KLHL34, ZFX-AS1, EIF2S3, SUPT20HL2, CELF3, SNX27, SRBD1, PHEX, CNKSR2, CALM2, LINC01118, LINC01119, MCFD2, TTC7A, ZFX, PRDX4, CXorf58, LINC01132, IRF2BP2, LINC00184, STPG4, APOO, SMS, SUZ12,
MIR559, KCNK12, EPCAM, LOC100288814, KIR2DL4, KLHL15, ACOT9, MSH2, PRKCE, UTP6, PHKB, DAP3, MSTO2P, SAT1, MIR548AJ2, LINC01203, FAM9A, ATXN3L, FAM9B, SH3GL1P1, HCCS, CLCN4, SHROOM2, ARGFXP2, RHOT1,
PMPCA, ENTR1, SNAPC4, EGFL6, DNLZ, CARD9, BEND2, SCML1, RAI2, GLRA2, COPRS, TLR7, FAM9C, TMSB4X, GS1-600G8.3, SCARNA9L, RPS6KA3, EIF1AX, GEMIN8, GPR143, VCX2, PSMD11, C9orf163, MIR651, AMELX,
INPP5E, SEC16A, MIR632, ZNF207, TCEANC, LRRC26, MIR3621, SSNA1, SLC34A3, ANAPC2, CYSRT1, TMEM203, TPRN, NDOR1, RNF208, TUBB4B, RNF224, CIMIP2A, TLR8, TLR8-AS1, MOSPD2, FANCB, CDK5R1, LRRC37B, IL1RAPL1,
EDF1, PHPT1, MAMDC4, PRPS2, SCML2, BCLAF3, MAP7D2, MIR23C, LOC729609, ANOS1, VCX3B, TBL1X, MSL3, MIR4767, LOC283922, C17orf75, RHBDL3, OFD1, TRAPPC2, RAB9A, STPG3-AS1, STPG3, NELFB, ASB11, VEGFD,
PIGA, ASB9, TOR4A, RS1, CDKL5, PDHA1, SH3KBP1, LCN12, C8G, FBXW5, MIR4479, TRAF2, AJM1, MIR4292, LOC653712, CFAP92, ACAD9, GP9, RAB43, EFCC1, PHKA2, PHKA2-AS1, PPEF1, ADGRG2, CNBP,
LCN8, H1-8, RHO, CLIC3, PTGDS, PAXX, LCNL1, EFCAB12, MBD4, IFT122, GPM6B, WWC3, DPP7, MAN1B1, GRIN1, MIR4768, REPS2, ZRSR2, AP1S2, CA5B, INE2, CLTRN, BMX, VCX, H1-10-AS1,
H1-10, COPG1, HMCES, SNORA7B, RPL32P3, MAP3K15, LCN15, RABL6, CCDC183-AS1, TMEM141, CCDC183, ISY1, ISY1-RAB43, SNORA17B, SNHG7, LOC100128593, SNORA17A, LCN6, DIPK1B, LCN10, ABCA2, ENTPD2, LINC02908, UAP1L1, FUT7,
NPDC1, SAPCD2, MAN1B1-DT, PLXND1, GPR158, GRPR, NHS, ACE2, MID1, EGFL7, MIR126, AGPAT2, MIR4674, TMCC1, PNPLA4, PUDP, MIR4673, RBBP7, MIR548AX, S100G, TXLNG, CA5BP1, LOC649352, VCX3A, MIR4770,
NLGN4X, DKFZP434A062, GPSM1, STS, CTPS2, QSOX2, NSG2, MIR378D1, C5orf47, CPEB4, LOC285484, WFS1, JAKMIP1, LOC389906, SPANXN1, ALG1L1P, FAM86JP, EVC, SLITRK2, MIR890, MIR891B, MIR892B, MIR888, MIR892A, MIR891A,
MIR514A1, ARHGAP6, MIR548I1, SYAP1, CRMP1, PPP2R2C, MIR510, PTCHD1-AS, APBB1, SMPD1, SDK1, MIR5092, HEG1, SLC12A8, OSBPL11, ARSL, MIR506, MIR508, MIR507, MIR509-1, MIR509-2, MIR509-3, BIRC8, FAM90A27P, ZNF320,
PIR-FIGF, PIR, ZNF148, ZNF160, SNX4, PSD3, ARSD, ARSH, MXRA5, LINC01546, PRKX, MIR514B, VN1R4, VN1R2, ZNF845, MRGPRX1, ZNF677, ZNF765, ZNF525, ZNF816, ZNF749, ZNF17, VN1R1, ZNF471, ZNF667-AS1,
ZNF347, ZNF415, ARSF, ZNF702P, ZNF417, DEFB109A, ZNF586, ZNF547, TRAPPC2B, ZNF548, ZNF304, ZNF543, ZNF416, ZIK1, ZNF134, ZNF530, ZNF550, ZNF773, ZNF154, ZNF551, ZNF671, ZNF776, CFAP45, DUSP23, FCRL6,
VSIG8, SNHG28, SLAMF8, ZNF582, ZNF667, BET1L, CIMAP1A, ZNF460, PEG3-AS1, PEG3, MIMT1, MYO1D, GYG2, ZNF542P, MAML1, ZNF583, ZNF582-DT, FKBP1AP1, ZNF587B, ZNF587, ZNF814, TPM3P9, SMIM17, ZNF835, ZNF419,
ZNF772, ZNF761, ZNF211, ZSCAN4, ZNF816-ZNF321P, LINC01133, TAGLN2, PIGM, KCNJ10, IGSF9, IGSF8, KCNJ9, ATP1A2, SLC6A10P, SLAMF9, ZNF813, CANX, ZSCAN1, ZFP28, PEA15, DCAF8, CASQ1, ZNF552, GPATCH4, TTC24,
NAXE, HAPLN2, TSACC, LOC100128398, ZNF418, ZIM2, BGLAP, PMF1-BGLAP, PMF1, PAQR6, CCT3, VHLL, GLMP, TMEM79, SMG5, LILRP2, ZNF135, LTC4S, MGAT4B, MIR1229, SQSTM1, TBC1D9B, FMO6P, MIR1295A, FMO3,
MIR1295B, MRNIP, MIR340, SLAMF6, IQGAP3, RNF130, ZNF321P, AURKC, ZNF805, ZNF544, ZNF8, ZNF549, ZNF665, NLRP6, PGGHG, IFITM5, ZNF470, PEX19, NHLH1, DUXA, ZIM3, MEF2D, RIC8A, SCARNA4, ZNF264,
SNORA80E, KHDC4, MIR9-1HG, MIR9-1, NES, NLRP5, BCAN, ZNF256, C19orf18, ZNF606, LILRB1, LILRB4, ZSCAN22, RHBG, FMO2, MROH9, LINC00907, ZSCAN5B, GALP, IFITM2, ZNF329, SEMA4A, SLC25A44, VSTM1, TARM1,
FMR1NB, FMR1, FMR1-AS1, USP29, ZNF274, ZNF444, IFITM1, IFITM3, MIR4754, A1BG-AS1, ZNF497, A1BG, ZNF837, SLAMF1, SUMO1P3, CD84, NCSTN, COPA, SIRT3, RIT1, SYT11, RXFP4, LILRA3, MYADM, LILRA1,
ZSCAN18, SSR2, DPRX, VANGL2, LAMTOR2, RAB25, MEX3A, OSCAR, ZNF579, FIZ1, OMD, LOC284379, PSMD13, MIR520D, MIR517B, MIR520G, MIR518D, MIR516B1, MIR517C, MIR518A2, MIR516A1, MIR527, MIR519A1, MIR521-1, MIR518E,
MIR520H, MIR518A1, MIR522, UBQLN4, NLRP13, ZNF628, NLRP4, NAT14, SHISA7, ISOC2, UBE2S, ZNF787, SBK2, SBK3, GP6, MIR1283-2, MIR516A2, NLRP11, CACNG6, MIR935, CACNG8, TMEM86B, PPP6R1, LILRA2, KIR3DX1,
ARHGEF2, NLRP8, MIR519A2, LMNA, CD48, NDUFA3

Low copy number (849):
LOC100272217, ABL1, FUBP3, ATP10D, POMT1, RBBP6, PARVB, ASS1, MIR130B, MIR301B, YDJC, SDF2L1, UBE2L3, CCL3L1, CCL3L3, CCL4L2, CCL4L1, TBC1D3C, GUCY1A2, CCDC116, CACNA1C, SLC5A8, CNBD2, CFAP74, MED27,
TGFBR3, LINC01270, SLITRK4, SPANXB1, SYT2, LEPR, LEPROT, IL1RAPL2, RBFOX2, GLI3, CDR1, LINC00632, SOX3, UBE2NL, MAGEC2, SPANXN4, LDOC1, SPANXC, RBMX, SNORD61, GPR101, DNAAF6, RIPPLY1, PSMD10, GARIN6,
PRPS1, RBM41, SNORA69, RPL39, SOWAHD, NKAPP1, RHOXF1, UPF3B, NKAP, RNF113A, ZBTB33, TMEM255A, THOC2, UTP14A, RAB33A, ZDHHC9, PRR32, DCAF12L1, MIR1277, TBC1D8B, PWWP3B, RADX, TCEAL6, GPRASP2, NXF4,
BEX5, CSTF2, NOX1, XKRX, SRPX2, SLC25A14, RBMX2, GPR119, IL13RA1, RBM47, PGRMC1, SLC25A5, SLC25A5-AS1, ZCCHC12, LONRF3, NAP1L3, OR13H1, ENOX2, IGSF1, FGF13, SRD5A1P1, MAGEC3, ZIC3, RIN3, SLC6A14,
AGTR2, CT83, MAP7D3, MIR934, HTATSF1, ADGRG4, BRS3, FHL1, IFNA8, IFNA1, PTPRJ, COL4A5, TAFA5, TSC22D3, TEX13B, VSIG1, CT47A12, CT47A11, CT47A3, CT47A10, GLUD2, SH2D1A, ATP1B4, CT47A2, CT47B1,
CT47A1, CT47A4, CT47A6, CT47A9, CT47A5, CT47A8, CT47A7, STEEP1, NDUFA1, LAMP2, UBE2A, MIR766, CUL4B, SMARCA1, AIFM1, APLN, BCORL1, XPNPEP2, SASH3, ZNF280C, FUT8, RNF128, PEAK1, RAB40AL, TMSB15A,
GPRASP1, GPRASP3, LINC00630, ARMCX5, ARMCX5-GPRASP2, ZMAT1, ARMCX2, HNRNPH2, CENPI, RPL36A-HNRNPH2, TAF7L, RPL36A, GLA, TIMM8A, ARMCX1, BTK, ARMCX4, TRMT2B, TMEM35A, SYTL4, TNMD, FAM133A, TCEAL1, TCEAL4, TCEAL3,
RAB40A, UCK1, STK26, RAP2C, ARHGAP36, MIR31, HOMER2, IFNE, ARMCX3, ARMCX6, TENT5D, MIR504, FGF13-AS1, MIR320D2, HLA-DQA1, IL13RA2, LUZP4, SNORA35, MIR764, MIR1912, MIR448, MIR1264, MIR1298, MIR1911, ARHGEF6,
CD40LG, CT45A6, SLC9A6, LINC00892, MMGT1, SH3BGRL, INTS6L, ZNF449, SMIM10L2A, SMIM10L2B, PLAC1, LINC00629, MIR503HG, ETDB, MIR424, MIR542, MIR450B, MIR450A2, MIR450A1, MIR503, PHF6, HPRT1, KCNE5, NXT2, CLDN2,
COL4A6, IRS4, MORC4, OPHN1, SEPTIN6, NKRF, AKAP14, C1GALT1C1, MCTS1, LOC100129520, XIAP, TCEAL7, BEX3, BEX2, TCEAL5, TCEAL9, TCEAL2, BEX4, TCEAL8, TSPAN6, RPL13, PCDH19, ESX1, PRRC2B, SNORD62A,
SNORD62B, TMEM31, MORF4L2, MORF4L2-AS1, USP26, TFDP3, MIR19B2, MIR363, MIR18B, MIR106A, MIR20B, MIR92A2, HS6ST2-AS1, MBNL3, PLPP7, DKFZP434J0226, IGFL2, MIR3922, APOE, NECTIN2, TOMM40, MIR548M, CXorf66, MIR505, FBXO46,
MAGEC1, MIR642B, MIR642A, CFAP77, CACNG3, GIPR, TRPC5OS, ALG13, QPCTL, SNRPD2, CAPN6, MIR4329, SAGE1, ZNF75D, CT55, RTL8B, SMIM10, RTL8A, RTL8C, PABIR2, MOSPD1, PABIR3, CCDC160, APOL4, PPIL2,
ATG4A, NUP62CL, POU3F4, KLHL13, ELF4, DCAF12L2, WDR44, GSTM2, NXF5, BEX1, DRP2, LOC643486, SLC41A2, GPR107, KIAA1210, NCS1, QRFP, GPC4, FAM78A, IGFL3, IGFL1, PLK1, DCTN5, PALB2, IGFL4,
AIF1L, RSPH6A, DMWD, DMPK, CBLC, APOC4, APOC1P1, CLASRP, ZNF296, TRAPPC6A, APOC1, RELB, PPP1R37, APOC4-APOC2, GEMIN7, BCAM, APOC2, BLOC1S3, EXOC3L2, HMGN5, BRWD3, SIX5, LOC388553, SPANXN3, SPANXD,
SPANXN2, MIR330, EML2-AS1, EML2, GPR4, CLPTM1, TMEM160, STRN4, FKRP, MIR320E, DCX, SERTM2, PLS3, CRIPTO3, RTL9, SLC1A5, AMOT, VGLL1, TGIF2LX, ZC3H4, GUCY2F, DOCK11, SYMPK, ARL13A, NANOS2,
SAE1, FOXA3, IRF2BP1, MYPOP, CD37, TEAD2, SLC25A43, NOVA2, LOC286437, FAM199X, ZCCHC18, SLC25A53, TMSB15B, H2BW2, PLP1, MEIS3, FRMD7, GGT7, PRDM16, PNMA8B, PNMA8A, MIR769, PGLYRP1, CCDC61, ZNF175,
LINC01530, CEACAM18, SIGLEC8, SIGLEC6, SIGLEC7, SIGLEC9, SIGLEC17P, KLK5, CD33, SIGLECL1, IGLON5, KLK8, KLK9, KLK10, KLK12, KLK14, KLK11, KLK13, CTU1, LIM2, VSIG10L, CLDND2, ETFB, C19orf84, NKG7,
KLKP1, KLK4, NKPD1, LOC100129083, SIGLEC10, ITM2A, MCF2, HAS1, MIRLET7E, MIR99B, MIR125A, FPR1, SPACA6, ERCC1, POLR1G, FPR2, PPM1N, FOSB, RTN2, PPP1R13L, SNAR-E, NPAS1, ARHGAP35, NME7, DACT3-AS1,
GNG8, DACT3, PTGIR, PRKD2, AMMECR1, SNORD96B, RBMXL3, AP2S1, CPXCR1, ACSL4, CYLC1, ACTRT1, MIR3190, MIR3191, BBC3, NRK, INAFM1, MIR4324, SLC6A16, PABPC5, RAPGEF1, BOK-AS1, MAT1A, FIBCD1, NAPA-AS1,
GLRA4, RAB9B, KPTN, NAPA, GPC3, SLC8A2, SELENOW, TPRX1, SNORD23, NOP53, NUP214, PPP5D1P, CCDC8, KLK6, KLK7, RASIP1, MAMSTR, FUT1, IZUMO1, FGF21, KCNJ14, F9, CYTH2, ZNF649, VASP,
EMP3, ODAD1, TMEM143, ZNF114, CARD8-AS1, TRPC5, ZNF541, LIPA, SERPINA7, CCDC9, NXF3, NIPBL, C5AR2, C5AR1, OTOAP1, PPP5C, NTN5, DBP, CA11, RPL18, SPHK2, LMTK3, PLA2G4C, CABP5, HSD17B14,
BCAT2, SYNGR4, KDELR1, ZNF577, MARK4, CKM, CHRDL1, LHFPL1, EHD2, COL22A1, MID2, BICRA, TEX13A, CRX, FIRRE, HS6ST2, NOTCH3, HIF3A, SPACA4, SACK1E, PLEKHA4, PPP1R15A, CGB3, LHB, C19orf73,
SNAR-G1, SNAR-G2, LIN7B, RUVBL2, CGB7, NTF4, CGB2, KCNA7, CGB8, CGB1, SNRNP70, CGB5, TULP2, FPR3, ELSPBP1, MIR3978, CT45A5, EXOSC2, PRKCB, SULT2A1, CHM, MTF1, MANEAL, YRDC, C1orf122,
CARD8, CALM3, DHX34, EPHX3, BRD4, ARHGAP17, MIR5581, SNIP1, RSPO1, DNALI1, GNL2, EPHA10, MEAF6, CDCA8, AIRIM, DLGAP1, SIGLEC12, ATP11C, FTL, TBX22, GYS1, SULT2B1, DHDH, OPA3, PRDM12,
KLHL4, SNAR-C4, SNAR-C3, TRPM4, XRCC6P5, TNRC6A, UTP11, FHL3, POU3F1, INPP5B, SF3A3, SLC5A11, HPSE2, RHBDL2, BSPH1, DLGAP3, HRC, ZMYM1, GRWD1, NUCB1, RASA3, ZC3H12A, ZMYM6, TMEM164, MYH9,
USP31, MYCBP, RRAGC, GJA9-MYCBP, GJA9, STAG2, SFPQ, GJA4, GJB3, GJB4, GJB5, MIR3659, LINC01343, CNTN5, ADPRS, COL8A2, BAX, PPFIA3, C1orf216, CLSPN, NCDN, GRIN2D, LITATS1, CSF3R, OSCP1,
MRPS15, TMEM35B, LOC653160, SMIM12, LOC349160, PAK3, HTR2C, MAP7D1, SNHG6, SNORD87, MNMIP1, EVA1B, STK40, KATNB1, LINC01289, MIR548AN, AGO1, CHRM2, C8orf44, VCPIP1, VXN, MYBL1, LINC00967, CRH, TRIM55,
RRS1-DT, TEKT2, ZMYM4, TFAP2E, PSMB2, MIR4255, LRCH2, COPS5, TRAPPC3, TCF24, THRAP3, CSPP1, DRC7, PTTG3P, PPP1R42, RRS1, ADHFE1, LAMC3, LINC01299, KLC3, MIR124-2, MIR124-2HG, KIAA0319L, AGO3, LSM10,
ZNF490, RPA4, AGO4, CCDC50, ZNF362, MIR3605, PHC2, ZSCAN20, AJAP1, SGK3, C8orf44-SGK3, LINC00251, LOC401463, BHLHE22, MCMDC2, ARMC1, DNAJC5B, BCAS3, OR11H1, OCRL, HMGB4, COL4A4, CYP7B1, TRIM62, AK2,
AZIN2, HPCA, TMEM54, MTFR1, PDE7A, LIG1, CSMD2-AS1, ADCY8, GRIK3, S100PBP, RNF19B, FNDC5, MIR548H4, NKAIN3, RTL4, TENM1, NHSL3, PACRG, YARS1, KLK2, ARFGEF1, SNAR-A12, SNAR-C2, SNAR-C1, SNAR-A13,
SNAR-A2, SNAR-C5, SNAR-A1, TSLIG1, RBBP4, SYNC, ZBTB8B, PREX2, FUT2BP, PTEN, HSP90B3P, FAM229A, TSSK3, BSDC1, CDC7, ZBTB8A, KIFC3, TINAGL1, HDAC1, FAM167B, MARCKSL1, CA7, TERB1, NAE1, DYNC1LI2,
ODF2L, CLCA1, OBI1-AS1, ZNHIT6, LINC01364, LMO4, LINC01140, ADAM20, LINC01226, LINC-PINT, PEF1, FABP3, IQCC, EIF3I, DCDC2B, CCDC28B, MTMR9LP, TMEM234, HCRTR1, LCK, CACNA1C-AS4, CACNA1C-IT3, CES1P2, ADAM20P1, CCN1,
ZNF326, GEMIN8P4, NRIP2, ITFG2, FKBP4, LOC283440, TULP3, CACNA1C-AS1, HFM1, RHNO1, LOC100507424, TMEM39B, LOC145474, SH3GLB1, MED6, TXLNA, CLCA3P, MIR4254, PTP4A2, SERINC2, ZCCHC17, SNRNP40, LRRC8B, LRRC8C-DT, LRRC8C,
GUCD1, SNRPD3, FUT2, ERH, SLC39A9, EXD2, PLEKHD1, ARG2, PIGH, VTI1B, RDH11, LINC00940, DCP1B, LRR1, RPS29, RPL36AL, MGAT2, DNAAF2, GBP1P1, COL16A1, NKAIN1, GBP7, MAP3K9, CLCA2

Set: A172
A immortal human brain-derived cell line cell that has the characteristics: Human cell line derived from glioblastoma. TKG0183(Deposited from Tohoku Univ.). (Cell Line Ontology, CLO_0050637)
